Compound: ML182 Analog
Species: Homo sapiens
Database: Probes & Drugs

Targets (4):
- CYP1A2 (cytochrome P450 family 1 subfamily A member 2): biochemical pActivity 5.05
- CYP2C19 (cytochrome P450 family 2 subfamily C member 19): biochemical pActivity 4.75
- CYP2C9 (cytochrome P450 family 2 subfamily C member 9): biochemical pActivity 5.06
- GRM4 (glutamate metabotropic receptor 4): biochemical pActivity 6.31; cellular pActivity 6.17
